Organism: Sus scrofa
Source: Gene Ontology annotations
Aspect: cellular component
Evidence codes: IBA biological aspect of ancestor; IEA electronic annotation

Genes annotated directly (4):
- NACAD (NAC alpha domain containing): part of, IEA
- BTF3 (basic transcription factor 3): part of, IBA; IEA
- A0A286ZT64: part of, IBA
- NACA: part of, IEA

GO term: nascent polypeptide-associated complex
A heterodimeric protein complex that can reversibly bind to ribosomes, and is located in direct proximity to newly synthesized polypeptide chains as they emerge from the ribosome.
Identifier: GO:0005854
Synonyms: NAC; NACA
Parent terms: is a protein-containing complex; part of cytoplasm
